Relations of Homo sapiens DUX4L4 in curated interaction databases, through Pathway Commons

DUX4L4 interacts with AP2B1 (IntAct) [PMID 35044719].